xanthine metabolic process
Pseudomonas aeruginosa PAO1, Gene Ontology annotations

The chemical reactions and pathways involving xanthine, 2,6-dihydroxypurine, a purine formed in the metabolic breakdown of guanine but not present in nucleic acids.

Identifier: GO:0046110
Synonyms: xanthine metabolism
Parent terms: is a purine nucleobase metabolic process
Aspect: biological process
Evidence codes: IEA electronic annotation

Genes annotated directly (1):
- PA5298 (xanthine phosphoribosyltransferase): involved in, IEA
